Organism: Homo sapiens
Source: Enrichr library Rummagene signatures
Set type: gene sets mined from supplementary tables of open-access papers
Resource: https://rummagene.com/

Labelled up (1109):
MYL6, DVL3, COL6A3, CYP11A1, ECH1, MPP1, ZFP36, SLC20A1, UQCRFS1, RPS20, TMEM54, ACER3, CCN2, ST3GAL4, TUBA1C, CGB2, HSPA8, HNRNPA0, SMS, ITM2B, SRRM2, IFI30, RAP1GAP, CENPB, GH2,
PSG8, ATP6V0E1, IFNGR1, STK26, SIDT2, EXPH5, NINJ1, AARS1, EBI3, VPS37C, STT3B, ARL8B, ACTN4, NCOA4, MTCH1, BTG1, RRAS, RPL38, WBP2, NDRG1, SPACDR, ATP5MF, WDR83OS, SIL1, ALDH9A1,
NDUFS5, PSMA3, DEPP1, TMX2, CNBP, VDAC1, MGST3, ACKR3, CLEC1A, KRT19, CEBPA, ATP5PO, ITPRIP, EIF5AL1, EIF3F, ITGA5, EIF4A2, CTSB, GSTK1, FAU, PPIB, PSMB5, PRKCSH, CSRP1, SPARC,
RPS14, ZSCAN18, GLUD2, VAMP8, CHPF, HSPB8, ENO1, IGF2BP2, KANSL3, RPL8, SLCO2A1, S100A10, KISS1, COPB1, RNF149, NUCB1, RPN1, BTBD2, SLC25A5, SARAF, TMED9, MYLIP, CTSL, DPYSL2, ATXN2,
ADM, GH1, DAGLB, TGFBI, STARD10, SOD1, BCAP31, RHOG, MMADHC, COL3A1, MXD4, TRAM2, SLC25A51, STAT5B, RPS3A, GLG1, YWHAH, SSR4, H4C9, GSDME, GPC3, CSH1, CRKL, HACL2, AP2S1,
RPL35A, H4C14, COX5B, MYH9, ID3, G6PC3, EIF3G, DEGS1, CNN3, EEF1A1, RAB11A, MMP11, NDUFB5, PCBP2, FCGRT, GM2A, PHACTR2, HSD3B2, SEC61G, H4C13, RPL26L1, MGAT1, DDT, TOMM20, LAPTM4A,
SLC38A1, GHITM, ATP1A1, ADI1, NAP1L4, LAMC1, RPL6, NDUFB11, LDB2, VAMP5, SOWAHC, CAB39, TUBA1B, VGLL3, MT1X, VPS51, PSMA5, CEBPD, PAM, SRP14, CEACAM7, CFL1, DNAJC8, VAMP3, GDF15,
SRSF2, H2AZ1, PGRMC2, MIF, EZR, PABPC3, VIM, HBD, SETSIP, ZMIZ1, SLC44A1, RHOA, RGCC, LASP1, VGLL1, CSF2RA, TMED2, RPL36AL, MGST2, S100A6, UNC50, NEDD8, TMEM14DP, TMEM179B, CHCHD2P9,
LRP10, TRIR, LHB, COL15A1, TSPAN9, MGP, RPS15A, SLC7A5, SLC25A52, SLC16A3, CCNI, ACADVL, DYNLL1, RPS12, TMEM109, JUND, SLC2A1, SF3B4, ATP5PD, TMEM141, ZYX, RHOU, CAVIN1, LAMP1, AP2M1,
FSCN1, COX5A, VASN, DCTN2, FERMT2, PRDX6, RYBP, POLR2A, SLC17A5, GUK1, LEP, PTPN23, SERPINB2, TRMT112, BZW2, IGFBP4, ADHFE1, ENDOU, DRAP1, CAPN6, PGRMC1, YIF1A, RPL18A, RABGAP1, KBTBD2,
LIN28B, CD63, RPL30, SRSF6, DYNC1LI2, SLC16A4, TAX1BP1, ALKBH5, COX8A, TOMM7, NDFIP2, TXN, SH3PXD2A, TPP1, NFKBIA, TFPI2, UBB, COPA, LAMTOR1, MEPCE, PPP2CA, CGB7, TIMMDC1, DDRGK1, DAPK1,
MRPL15, CST3, CYBA, CSNK2B, ARHGDIA, EWSR1, RPLP0, EVA1A, RPS16, NDUFS6, TIMP2, RCC2, CSTB, PITPNB, CD68, MKRN4P, SVBP, B4GALT3, YBX1, SRRM1, RARS1, LMOD3, MAN1C1, RPL3, HNRNPR,
HINT1, APMAP, HIGD2A, WARS1, XRCC5, NCKAP1, FEM1A, ATP5PB, GNE, SPIRE2, HEXB, CEMIP2, RNF181, SRSF5, TCEAL9, ROMO1, HMGN1, H4C11, KLHL5, DAB2, SERPINE2, RHOBTB3, UQCRFS1P1, H4C16, GARRE1,
PECAM1, AGTR1, CYB5R1, TMEM14EP, NR2F6, YRDC, SELENOP, NDUFA3, PTBP1, AHCY, CSRNP1, MX2, EIF3E, GDI2, SYDE1, RHOC, AKR7L, MRFAP1L1, LEPROT, SEMA3B, NOP53, GSPT1, RPL15, CALU, TFPI,
REEP5, ILF2, PACSIN2, TFRC, RCN1, HSD17B1, HSPB1, ARHGAP1, TXNDC17, HIGD2B, RAB31, DUSP3, STRAP, PARP1, TMEM59, CHSY1, HSP90B1, ANXA1, DAG1, NDUFA2, TMCO1, THOC7, CLDN1, PPP1R14B, CCND3,
CD14, SERPINE1, CGNL1, APOE, RPL31, PSG9, KLF2, H4C6, HSP90AB3P, PLAU, LSM14A, RPL27, BRD2, CSHL1, PRG2, ATP5F1B, NDUFA13, ETFA, STOM, CDC42EP4, KRT80, PIK3R2, SLC5A6, GNS, PPA1,
TMEM115, LAMA5, PSMB7, FAM156B, RPS13, MYL12B, NET1, RING1, EIF4A3, COMMD1, PRKAR1A, H4C8, RBM22, SLC35A5, H3-3A, RGL2, CALM1, PSMG2, COL1A1, MSRB2, EFNA1, PSMD7, TACC1, EHD1, ARF4,
AHR, SLC2A14, COX7A2P2, ACTR2, GLDC, EIF3K, PSMB10, RACK1, PSMB4, HBB, HDAC2, TAGLN2, ATP6V1B1, RPL11, CEACAM1, GSE1, RNASE1, NDUFA1, DDX1, FBLN1, PPP2R1A, GDPD5, LPP, SET, UBAC1,
HNRNPC, DNAJA2, ARPC3, CD99, LGMN, SNRPGP15, KRT8, SSRP1, PGK1, SDHB, IMPA2, GLRX5, PFDN5, IGF2, GPR137, GCM1, ATP5PF, DUSP1, CSF3R, PTTG1IP, IFITM2, KRTCAP2, CCT8, RPS27L, RPL7A,
IMP3, CREB3L2, CHCHD2, RPL10A, CYP19A1, CAPN1, MAN2A1, CRYAB, RPS11, NDUFB8, ATP6V1G1, PLIN3, PPT1, GORASP2, TSG101, ANXA5, PRDX3, CSF1R, MRPS6, USP49, SURF4, NIBAN2, COX6B1, UCK2, SLC2A3,
GINM1, HSD3B1, EML4, A2M, DNAJC28, ACTA2, SERPINB6, PAQR7, STK3, EFHD1, CD46, ADCY3, RAI14, CRH, GLMP, FABP4, RABAC1, UBA52, PEG3, SAT1, GATAD2A, MAPRE1, CDH5, COBLL1, DNMT1,
SEMA6A, COX7A2, RHEB, NDUFB10, RPL26, GABARAPL3, RHBDF1, CLEC3B, SPCS2, IFITM3, OLR1, PRNP, TP53I13, MX1, VDAC2, PSAP, CYB5B, IGF2BP3, HSP90AB1, UBE2M, PPP4C, ACTB, RPS28, CALM3, PEA15,
PLCL2, MORC4, EIF4B, MMD, LAMC3, RTF2, ATP6V1F, COASY, GAPDH, DAZAP2, EFHD2, IFITM1, UBE2E1, DAD1, FEZ2, SLC35B1, RRAGA, RNASEK, LCP1, IMPDH2, RNF114, MT2A, RAB5IF, TBCA, RAD23A,
UROD, SND1, PIM1, SAE1, CGB3, KAT6A, TM4SF1, STT3A, ATP6AP1, SPPL2A, RAB7A, FRZB, TRAM1, CHCHD10, RPS29, EIF4EBP2, RPS19, NOP10, CNDP2, CTSD, AHCYL1, BUD31, COL4A1, FBN2, DBI,
NCOA3, NUP62, COX6C, PFN1, ARPC1A, GNA11, MYH10, CFD, HSP90B2P, ERLEC1, H4C2, EEF1A1P5, SGPP1, BHLHE40, GRN, S100A8, AIF1L, SGK1, COL6A1, PGAP3, B2M, ATP6V0B, PSG7, ANKRD13A, CGB8,
HTRA1, S100A4, RBM5, RPS9, TPI1, PTPN1, SLC43A2, DNAJB9, ACTR1A, CYC1, TWIST1, REXO2, PSG3, TGM2, CAP1, PEBP1, DYSF, ARID3A, SCAP, CLCN7, COXFA4, CARHSP1, HNRNPA2B1, SLC9A1, TGOLN2,
EIF1, TENT5A, ATOX1, ZFAND5, H4C1, TPT1, PJA2, SQSTM1, HNRNPD, IFNGR2, NDUFA12, EPAS1, GABARAPL2, ITFG1, RRM1, ATP6V1B2, TKT, LSM3, TMBIM4, MSRB1, SMAD4, EIF5A, PCMT1, PABPC1, RPL19,
RAB3GAP1, OAZ1, TPD52L2, RPS6, HSPE1, ADRM1, SLC44A2, H4C4, GRINA, MYOF, MALSU1, ACTG1, ARPC5, NSG1, BGN, MORF4L2, HCLS1, PRSS8, GLTP, FSTL1, MLF2, LGALS1, YPEL5, TBX2, GABARAPL1,
TXNDC12, HEBP2, AKR7A2, MARCKS, RPS24, WASL, TMEM147, NDUFV2, CDKN1C, KLHDC3, RPS2, CRIP2, EIF3L, UBXN4, TOP2B, SNX17, YWHAQ, CGA, NDEL1, NDUFS8, ALPI, ALPP, SLC25A39, CD81, SFT2D1,
INPPL1, SF3B2, IGFBP3, SELENOW, C1QA, TIMP1, AKR1B1, ATIC, SGCE, S100A11, TCF25, GRAMD2B, PSMB3, COX6A1, MANF, TRPV6, RPL23, TAF15, ATP6V1A, TGFBR3, RPL13A, RPN2, MFGE8, G3BP1, CGB5,
FUCA1, GUSB, RPL18, FHL1, FAM50A, PDGFRB, KPNB1, EPN1, GNG11, COMMD7, LSM2, SLC38A2, H4C15, BCAR3, RPL24, PLIN2, UQCRQ, ATP6AP2, EIF3D, SPTAN1, PSMC1, FOXO4, NCSTN, GLRX, YIPF6,
IL18, PSG4, SZRD1, WDR6, ADD1, ISYNA1, HSPA9, CD99L2, ATP6V0A1, SOX18, COPG1, ITGB2, RUSF1, PSG6, RALB, PTMA, DDA1, ERRFI1, GLDN, RPS25, PNP, ANKS1A, RAB5B, PPP1R15A, PUM1,
DCN, H2BC13, ACSS1, SMARCA4, GPNMB, CDC37, PRDX1, SEC11A, FAM3A, MKRN1, NAGK, IGF2R, RPL5, RHOB, ATP5F1C, SRSF1, RNASET2, TMEM230, DBNL, CTNNA1, SLC31A2, LYN, SUZ12, ELOB, ADGRG6,
TMA7B, PLAC1, NDUFAB1, HDAC1, TUSC3, ACO1, SPP1, TMEM9B, UQCRC1, PARK7, OSTC, EIF4G2, TNS3, LMBRD1, EBNA1BP2, MAPK3, CTDSP2, NDUFA11, HERPUD1, POMP, TMEM14C, TUBB4B, COX7C, TUBA1A, PTOV1,
UBL5, LITAF, POGLUT3, ARHGDIB, NDUFB7, IST1, NAA38, EMC4, YIPF3, LUM, COL1A2, HNRNPH1, SCARB1, TMED3, FLOT2, HNRNPCL4, SLC39A1, H4C5, GPX3, ARL6IP5, AKR7A3, DARS1, EIF4A1, MDH2, GPX4,
SLC3A2, C1QB, RPLP0P6, DNAJB2, ZNF207, SERF2, DDX5, CSH2, CIRBP, SUMO2, CEBPB, CCND1, MAOA, RAB5A, DAP, DNAJA1, CDO1, CRISPLD2, ADAM12, SERPINH1, PAPPA, POLR2F, DLK1, GNB1, VWF,
NNAT, MFAP5, TPRG1L, CXXC5, PLTP, YY1, IGFBP7, ALPG, JMJD8, TYROBP, HGS, DACT2, MAGT1, H4C12, PGF, FURIN, HSD17B2, MRFAP1, PSMC3, WFS1, SLC49A4, JAM3, SUMO3, LIPA, FAF2,
ABCA1, TNFRSF12A, SRSF9, PGAP6, F13A1, LDHA, ACTG2, SDCBP, PSG1, MAT2A, SPINT2, CLPTM1, RPLP2, MYL12A, PSME2, RPS10, PLAAT3, CD93, NDUFS3, NDUFB2, SPARCL1, ANP32B, CD55, KDELR2, CREG1,
LY6E, SRGN, CLDN7, RBX1, TMEM87A, RPS8, PRDX5, YAP1, TNFRSF1A, IGFBP5, ARCN1, TMA7, RPS3, YBX3, SYVN1, CRIP1, PRCP, SLIRP, PSMC5, TM9SF2, TM9SF4, TXNIP, BASP1, LPCAT3, COPS5,
MRPL54, SSBP1, NPM1, TMEM258, URM1, PTBP3, CLIC3, SNRPG, PRDX4, ARHGEF2, RCN2, METAP2, PDHB, COL4A2, RPS4X, STOML2, RHBDD2, TPT1P8, MFSD2A, PDCD6, TMBIM6, SCARB2, ATP5MGL, ZNF428, PSMB2,
HNRNPCL2, LMO4, ABCF1, COX17, OSTF1, C1QC, CIAO2A, FAM156A, CEACAM5, PDLIM1, SLC30A2, EEF1G, HSD11B2, ATP5F1A, RPL36A, CALM2, EPB41L3, PPP1R11, DYNC1H1, FSTL3, H4C3, BRI3, TNFSF10, APLNR, SPCS1,
GLUD1, NRDC, COL5A1, RPLP1, RAB8A, FHDC1, RPS17, RPS27A, H3-5, ZSWIM8, CALR, ARL6IP1, EIF3M, ARPC5L, NFKB1, RPL9, COX4I1, ACTN1, PRPF8, DUSP5, CAPZA2, TECR, RPL39, DDTL, RPS5,
DDOST, GNAI2, HIBADH, PUF60, PLOD1, MDH1, APOD, PSMB6, CNPY2, HNRNPCL1, ARID5B, TMEM43, GSTO1, NECTIN3, TMSB10, ARGLU1, ATP5MG, COPS7A, ENY2, XBP1, GSTP1, ATP6V0D1, CEACAM6, PSMB1, SSU72,
POLR2H, PLVAP, CD248, PGM1, COX7A2L, FNDC3B, RPL12, EIF3I, MTMR4, GOLPH3, H1-2, RPL4, ENG, PERP, TMEM14B, COPS3, ADIPOR1, PISD, EEF2, JAM2, DNAJB11, BET1L, FTL, CGB1, NDUFA8,
PSMC2, VDAC3, MYH11, ATP6V1E1, CTSV, NPC2, FOS, OSBP, PCBP1

Gene list: PMC4999138-pone.0161504.s006.xlsx-S6 Table-S6 Table Genes Up-regulated In Both PE And NP
Study: PMC4999138
